peripheral nervous system development
Sus scrofa, Gene Ontology annotations

The process whose specific outcome is the progression of the peripheral nervous system over time, from its formation to the mature structure. The peripheral nervous system is one of the two major divisions of the nervous system. Nerves in the PNS connect the central nervous system (CNS) with sensory organs, other organs, muscles, blood vessels and glands.

Identifier: GO:0007422
Parent terms: is a system development; is a animal gross anatomical part developmental process; part of nervous system development
Child terms with annotated genes: Schwann cell differentiation (16); postganglionic parasympathetic fiber development (1); peripheral nervous system neuron differentiation (3)
Aspect: biological process
Evidence codes: IBA biological aspect of ancestor; IEA electronic annotation; ISS sequence or structural similarity

Genes annotated directly (3):
- SOX8 (SRY-box transcription factor 8): involved in, IBA
- ALDH3A2 (aldehyde dehydrogenase 3 family member A2): involved in, IEA
- SOX10 (SRY-box transcription factor 10): involved in, ISS; IBA

Further genes annotated to more specific terms (20):
SIRT2 RAF1 MAP2K1 ADGRG6 GDNF NTRK2 ERBB3 POU4F1 CNTNAP1 NDRG1 MAPK3 ERBB2 ARHGEF10 LGI4 ISL1 PI4KA EGR2 PRX SOD1 PALS1
